Organism: Homo sapiens
Source: Enrichr library Rummagene kinases
Set type: gene sets mined from supplementary tables of open-access papers
Resource: https://rummagene.com/

Genes (23):
ARHGAP11A, ATP11B, AURKB, DLGAP5, FANCD2, FEM1B, H2AC20, H2BC5, IRAK3, IRX3, KIF2C, NCF2, PABIR2, PKMYT1, PPIG, RAB27A, ROPN1L, RRP1B, SKP2, SLPI, SUSD3, TLE3, TRIM35

Gene set: PMC3253802-pone.0029922.s001.pdf-145-TTK TTK
Study: PMC3253802
